microRNA set: GO0060048 cardiac muscle contraction
Species: Homo sapiens
Database: miEAA, miRWalk GO mature

microRNAs (38):
hsa-let-7a-5p, hsa-let-7c-5p, hsa-miR-1-3p, hsa-miR-103a-3p, hsa-miR-10a-5p, hsa-miR-10b-5p, hsa-miR-122-5p, hsa-miR-124-3p, hsa-miR-130a-3p, hsa-miR-133a-3p, hsa-miR-145-5p, hsa-miR-148b-3p, hsa-miR-149-5p, hsa-miR-155-5p, hsa-miR-16-5p, hsa-miR-17-5p, hsa-miR-186-5p, hsa-miR-193b-3p, hsa-miR-21-5p, hsa-miR-210-3p, hsa-miR-214-3p, hsa-miR-25-3p, hsa-miR-26a-5p, hsa-miR-26b-5p, hsa-miR-296-3p,
hsa-miR-30a-5p, hsa-miR-324-5p, hsa-miR-335-5p, hsa-miR-34a-5p, hsa-miR-375-3p, hsa-miR-423-3p, hsa-miR-425-5p, hsa-miR-484, hsa-miR-505-3p, hsa-miR-615-3p, hsa-miR-652-3p, hsa-miR-7-5p, hsa-miR-744-5p
